Factor: PHF6 (PHD finger protein 6) (part 1 of 2)
Species: Homo sapiens
Database: GTRD 20.06
Method: at least one ChIP-seq meta-cluster of the factor in the promoter, -1000 to +100 bp from the transcription start site

Bound genes (5743):
A1BG A1BG-AS1 AAAS AAGAB AAMP AANAT AAR2 AATF ABAT ABCA17P ABCA3 ABCA5 ABCD4 ABCF1 ABCF2 ABCF3 ABCG1 ABHD12 ABHD16A ABHD17B ABHD5 ABI1 ABI2 ABLIM3 ABR
ABTB2 ABTB3 AC001226.1 AC002094.4 AC002310.4 AC002347.1 AC002470.1 AC003101.2 AC004156.1 AC004825.2 AC004839.2 AC004854.2 AC004895.1 AC005288.1 AC005332.1 AC005332.4 AC005486.1 AC005785.1 AC005920.1 AC006483.2 AC007656.2 AC007663.3 AC007834.1 AC008115.1 AC008494.3
AC008608.2 AC008686.1 AC008734.2 AC008738.1 AC008750.5 AC009061.1 AC009495.3 AC009961.1 AC010271.2 AC010319.3 AC010327.5 AC010336.1 AC010504.1 AC010735.2 AC010913.1 AC010980.1 AC011445.1 AC011445.2 AC011455.1 AC011484.1 AC011498.1 AC012313.7 AC013394.1 AC015795.1 AC015813.4
AC015849.2 AC016773.1 AC017083.1 AC017100.1 AC018553.2 AC018653.1 AC018926.2 AC020765.2 AC021016.3 AC021188.1 AC021491.1 AC022098.2 AC022098.4 AC022113.1 AC022784.3 AC023389.1 AC023509.3 AC026191.1 AC026202.2 AC026691.1 AC026770.1 AC027031.2 AC034102.6 AC048341.2 AC053503.5
AC064836.3 AC067750.1 AC068025.1 AC068724.1 AC068790.6 AC069148.1 AC069213.1 AC073046.1 AC073050.1 AC073263.2 AC073862.1 AC074044.1 AC078846.1 AC079174.1 AC079336.1 AC084809.1 AC087289.2 AC090115.1 AC090360.1 AC090912.1 AC091212.1 AC091271.1 AC092117.1 AC092295.1 AC092667.1
AC092720.1 AC092944.1 AC093152.1 AC093503.1 AC093677.2 AC097639.1 AC099343.2 AC099811.5 AC104123.1 AC104564.4 AC105137.2 AC106739.1 AC112220.2 AC114271.1 AC114321.1 AC114956.3 AC116036.2 AC116351.2 AC117394.2 AC118755.2 AC123912.4 AC126763.1 AC128687.2 AC132872.1 AC133550.3
AC134682.1 AC134772.1 AC135048.3 AC135178.4 AC137834.2 AC138466.1 AC139149.1 AC211433.2 AC242426.2 AC242426.3 AC254629.1 ACAA2 ACACA ACAD10 ACAD9 ACADM ACADVL ACAP3 ACAT1 ACAT2 ACBD3 ACBD4 ACD ACER2 ACER3
ACO2 ACOT11 ACOT13 ACOT8 ACOX3 ACP1 ACP2 ACSF3 ACSL1 ACSL3 ACSL4 ACSS2 ACTB ACTG1 ACTL6A ACTN4 ACTR10 ACTR1B ACTR2 ACTR5 ACVR1C ACVR2B ACYP2 AD000671.3 ADA
ADAM11 ADAM15 ADAM17 ADAM19 ADAM23 ADAMTS15 ADAMTS17 ADAMTS19 ADAMTS7 ADAMTSL5 ADAT1 ADAT2 ADCK1 ADCK2 ADCK5 ADCY3 ADCY9 ADD1 ADD2 ADD3 ADGRA3 ADGRA3P1 ADGRB2 ADGRD1 ADGRE3
ADGRF3 ADGRL1 ADGRL1-AS1 ADISSP ADM2 ADNP ADNP2 ADO ADPGK ADPRS ADRA1B ADRA2B ADRB1 ADRM1 ADSS1 AEBP2 AF129075.2 AF213884.3 AFF1 AFF3 AFG2B AFG3L1P AFG3L2 AGA AGAP3
AGBL3 AGBL5 AGBL5-AS1 AGFG1 AGK AGK-DT AGO1 AGO2 AGO3 AGPAT2 AGPAT3 AGRN AGTPBP1 AHCTF1 AHI1 AHI1-DT AHSA2P AIDA AIF1L AIMP1 AJUBA AK6 AK9 AKAP1 AKAP1-DT
AKAP17A AKAP5 AKAP7 AKAP8 AKAP9 AKIP1 AKIRIN2 AKR1D1 AKR7A2 AKT1S1 AKT2 AKT3 AL008635.1 AL020997.2 AL022313.2 AL023881.1 AL031432.3 AL031665.2 AL031768.1 AL035701.1 AL049597.2 AL049796.1 AL080276.2 AL109976.1 AL136301.1
AL136982.7 AL137060.3 AL138762.1 AL138966.2 AL138995.1 AL139286.2 AL158211.3 AL160313.1 AL161729.1 AL161772.1 AL353708.3 AL354919.2 AL355001.2 AL357314.1 AL358933.1 AL359397.1 AL360012.1 AL365436.2 AL391262.1 AL392172.1 AL445685.1 AL450992.1 AL512598.1 AL512604.3 AL513211.1
AL513320.1 AL590787.1 AL591845.1 AL592166.1 AL596094.1 AL645924.1 ALAD ALAS1 ALDH18A1 ALDH3A2 ALDH4A1 ALDH5A1 ALDH6A1 ALDOA ALG1 ALG2 ALG5 ALG6 ALG8 ALKAL2 ALKBH4 ALYREF AMER3 AMFR AMIGO1
AMIGO3 AMMECR1 AMZ2 ANAPC11 ANAPC2 ANAPC5 ANAPC7 ANG ANGEL1 ANGPTL6 ANKEF1 ANKH ANKLE2 ANKMY1 ANKRD11 ANKRD12 ANKRD13A ANKRD13B ANKRD16 ANKRD28 ANKRD29 ANKRD31 ANKRD37 ANKRD40 ANKRD50
ANKRD52 ANKRD54 ANKS3 ANKS6 ANKZF1 ANO10 ANP32A ANP32B AP000347.2 AP000350.5 AP000547.3 AP000692.2 AP000892.1 AP001062.2 AP001107.2 AP001107.5 AP001160.2 AP001178.1 AP001267.1 AP001412.1 AP001453.1 AP001476.3 AP002433.1 AP003419.2 AP003680.1
AP006287.2 AP1M1 AP1S1 AP2A1 AP2M1 AP3B1 AP3B2 AP3D1 AP4B1 AP4E1 AP5S1 AP5Z1 APBA1 APBA3 APBB1IP APBB2 APBB3 APC2 APEH APH1B API5 APIP APOM APTR APTX
ARAP1 ARAP2 ARB2A ARF1 ARF5 ARFGAP1 ARFGAP2 ARFGAP3 ARFGEF1 ARFGEF1-DT ARFGEF2 ARHGAP21 ARHGAP22 ARHGAP28 ARHGAP29 ARHGAP30 ARHGAP32 ARHGAP4 ARHGAP42 ARHGAP45 ARHGEF11 ARHGEF12 ARHGEF18 ARHGEF3 ARHGEF37
ARHGEF39 ARID1A ARID1B ARID3A ARID3B ARID4B ARIH1 ARIH2 ARK2N ARL14EP ARL2 ARL2-SNX15 ARL2BP ARL4A ARL4C ARMC2 ARMC6 ARMC9 ARPC1A ARPC2 ARPC4 ARPC4-TTLL3 ARPC5L ARPP19 ARRB1
ARRDC1-AS1 ARRDC3 ARRDC4 ARSA ARV1 ARVCF ASAP2 ASB1 ASB13 ASB6 ASCC2 ASCC3 ASF1B ASH1L ASH2L ASIC3 ASL ASPHD1 ASPHD2 ASPNAT ASPSCR1 ASXL1 ATAD3B ATF1 ATF5
ATG10 ATG101 ATG13 ATG16L1 ATG16L2 ATG4B ATG4D ATG9A ATM ATOSA ATOSB ATP11A ATP11B ATP13A2 ATP13A3 ATP1A1 ATP1A1-AS1 ATP1A3 ATP1B3 ATP2A2 ATP2C1 ATP5F1D ATP5F1E ATP5MC2 ATP5MC3
ATP5MG ATP5MJ ATP5PB ATP5PD ATP6V0B ATP6V0D1 ATP6V0D1-DT ATP6V0E1 ATP6V0E2 ATP6V1C1 ATP6V1D ATP6V1E2 ATP6V1H ATP8A1 ATP8B2 ATP9B ATPAF1 ATPAF2 ATPSCKMT ATR ATXN2 ATXN2-AS ATXN3 ATXN7L1 AUP1
AURKB AUTS2 AXIN2 AZI2 B3GALT4 B3GALT6 B3GLCT B3GNT8 B4GALNT1 B4GALT1 B4GALT4 B4GALT5 B4GALT6 B4GALT7 B4GAT1 B4GAT1-DT BABAM2 BACH2 BAD BAG3 BAG5 BAG6 BAIAP2 BAIAP2-DT BAIAP2L1
BAIAP3 BANP BAP1 BARHL1 BAX BAZ1B BBIP1 BBOF1 BBS12 BBS2 BBX BCAN-AS2 BCAP29 BCAR3 BCAS4 BCDIN3D-AS1 BCKDHA BCKDHB BCKDK BCL2 BCL2L11 BCR BCRP8 BCS1L BDH1
BDP1 BEND3 BEND5 BEND7 BET1L BFSP1 BICD1 BICD2 BICDL1 BID BIN2 BIN3 BIRC2 BIRC5 BIVM BLM BLOC1S2 BLTP2 BLTP3A BLTP3B-DT BMAL1 BMF BMI1 BMP4 BMP8A
BMP8B BMPR1A BMPR2 BMS1 BNC1 BNIP3 BNIP3L BOD1L1 BOLA1 BOLA3 BOLA3-DT BOP1 BORCS8 BPGM BPHL BPNT2 BRAF BRAP BRD1 BRD10 BRD2 BRD3 BRD3OS BRD4 BRD7
BRD9 BRF1 BRI3 BRIX1 BRK1 BRME1 BROX BRPF1 BRSK1 BSCL2 BSG BSN BSN-DT BSPRY BTAF1 BTBD2 BTBD3 BTBD7 BTBD9 BTNL12P BTRC BUB3 BUD23 BUD31 BX284668.6
BZW1 BZW1-AS1 C10orf95-AS1 C11orf68 C11orf98 C12orf57 C12orf75 C12orf76 C14orf119 C14orf39 C15orf40 C15orf61 C17orf114 C17orf58 C17orf75 C19orf38 C19orf44 C19orf47 C19orf53 C1orf159 C1orf174 C1orf35 C1orf50 C1orf52 C1QBP
C1QL1 C2orf42 C2orf92 C4orf33 C4orf36 C5orf24 C6orf136 C6orf141 C6orf62 C7orf25 C8orf58 C8orf82 C9orf40 C9orf43 C9orf78 C9orf85 CA11 CA13 CAB39 CABP1-DT CACFD1 CACNA1G CACNA2D2 CACNA2D4 CACNB1
CACNB2 CACNB3 CACTIN CACUL1 CADM2 CADM3 CADM4 CAGE1 CALB2 CALM1 CALM3 CALR3 CAMK2D CAMKK1 CAMKK2 CAMKMT CAMSAP2 CAMSAP3 CAMTA1 CAP1 CAPN1 CAPN1-AS1 CAPN10 CAPN10-DT CAPN15
CAPN5 CAPN7 CAPN8 CAPS2 CAPZB CARD11 CARD19 CARHSP1 CARHSP1-DT CARM1 CARMIL1 CARMIL2 CARNMT1 CARS2 CASC11 CASC3 CASK CASP2 CAST CAT CATSPER2P1 CATSPERD CBFA2T2 CBFB CBL
CBLB CBLL1 CBLN2 CBR3-AS1 CBX3 CBX3P2 CBX8 CC2D1A CCAR2 CCDC106 CCDC107 CCDC110 CCDC112 CCDC12 CCDC126 CCDC13 CCDC157 CCDC171 CCDC174 CCDC30 CCDC40 CCDC47 CCDC57 CCDC59 CCDC66
CCDC7 CCDC82 CCDC85A CCDC85C CCDC88A CCDC92 CCDC92B CCDC97 CCHCR1 CCM2 CCM2L CCNB2 CCND1 CCND2 CCND3 CCNDBP1 CCNI CCNJL CCNK CCNO CCNO-DT CCNQ CCNT2 CCNYL1 CCS
CCSAP CCSER2 CCT4 CCT5 CCT6B CCZ1P1 CD101-AS1 CD248 CD274 CD2AP CD320 CD47 CD63 CD63-AS1 CD83 CD99P1 CDAN1 CDC16 CDC25B CDC25C CDC26 CDC34 CDC37L1 CDC37L1-DT CDC42
CDC42BPA CDC42SE2 CDC50A CDC73 CDCA2 CDCA5 CDCA7 CDH15 CDH23 CDH24 CDH4 CDHR2 CDHR3 CDK1 CDK10 CDK11A CDK16 CDK17 CDK19 CDK20 CDK2AP1 CDK2AP2 CDK4 CDK5 CDK5R1
CDK5RAP1 CDK5RAP3 CDK7 CDKL1 CDKL3 CDKN1B CDKN2C CDKN2D CDKN3 CDNF CDON CDPF1 CDR2 CDR2-DT CDSN CDT1 CDV3 CDYL CEBPA CEBPA-DT CEBPE CECR2 CELF1 CELF5 CELF6
CELSR2 CEMIP2 CENPA CENPB CENPBD1P CENPF CENPH CENPM CENPO CENPT CENPU CENPV CEP104 CEP164 CEP170B CEP19 CEP43 CEP57 CEP72 CEP95 CERK CERS2 CERS4 CERS6 CERT1
CES2 CFAP184 CFAP20DC CFAP276 CFAP410 CFAP61 CFAP68 CFAP73 CFAP96 CFAP97 CFAP99 CFL2 CFLAR CGB7 CGGBP1 CHAMP1 CHCHD6 CHD2 CHD7 CHD9 CHEK1 CHEK2 CHGB CHIC2 CHID1
CHMP1B CHMP6 CHN1 CHP1 CHPT1 CHRAC1 CHRNA3 CHRNA7 CHRNB2 CHST11 CHST12 CHST14 CHST15 CHSY3 CHTF18 CHTF8 CHTOP CHUK CHURC1 CHURC1-FNTB CIAO1 CIAO2B CIAO3 CIC CIDECP1
CIPC CIRBP CISD2 CISD3 CISH CIZ1 CKAP2 CKAP2-DT CKAP2L CKAP5 CKS2 CLASP2 CLASRP CLCN2 CLCN6 CLCN7 CLEC16A CLGN CLIC1 CLIC4 CLIP2 CLIP4 CLK1 CLK2 CLK3
CLN5 CLN6 CLN8 CLN8-AS1 CLPB CLPTM1L CLPX CLTB CLTC CLYBL CMIP CMPK1 CMPK2 CMTM3 CMTM8 CMTR1 CMTR2 CNBP CNDP1 CNIH2 CNIH3 CNIH3-AS2 CNNM2 CNOT3 CNOT6
CNOT8 CNOT9 CNP CNPPD1 CNPY4 CNST CNTFR CNTN2 COA1 COA5 COA8 COBL COBLL1 COCH COG1 COG4 COG8 COIL COL6A1 COL6A4P1 COL9A2 COLGALT1 COMMD1 COMMD10 COMMD4
COMMD5 COMMD7 COMMD8 COMT COPA COPB2 COPB2-DT COPG1 COPRS COPS3 COPS5 COPS6 COPS8 COPS8-DT COQ10B COQ3 COQ4 COQ8A COQ8B COQ9 CORO1A COTL1 COX10 COX10-DT COX15
COX20 COX4I1 COX7A2L CPAP CPB2-AS1 CPD CPEB1 CPEB1-AS1 CPEB2 CPEB2-DT CPEB3 CPEB4 CPLANE1 CPLANE2 CPLX3 CPNE1 CPNE8 CPSF2 CPSF7 CPT1C CRABP2 CRACD CRACR2A CRAMP1 CREB1
CREB3 CREBBP CREBL2 CREBZF CRELD1 CRELD2 CRIP3 CRLS1 CRNKL1 CROCC CROCCP3 CRTAP CRTC1 CRTC3 CRTC3-AS1 CRYBG3 CSAD CSF1 CSGALNACT2 CSGALNACT2-DT CSK CSKMT CSNK1A1 CSNK1G1 CSNK1G2
CSNK2A1 CSNK2A2 CSPP1 CSTPP1 CT62 CT66 CTBS CTC1 CTCF CTDNEP1 CTDSP1 CTDSPL CTHRC1 CTIF CTNNA1 CTNNA1-AS1 CTNNA2 CTNNB1 CTNNBIP1 CTPS1 CTSA CTSC CTSF CTSV CTTN
CUEDC1 CUL2 CUL3 CUL4A CUL5 CUTALP CUTC CWC15 CWC25 CXADR CXCL16 CXCR4 CYB561D2 CYB5R4 CYBC1 CYBRD1 CYC1 CYFIP2 CYLD CYP27B1 CYP2R1 CYP2U1 CYP39A1 CYP46A1 CYREN
CZIB CZIB-DT D2HGDH DAB1 DAGLA DAGLB DALRD3 DAP DAXX DAZAP1 DBIL5P DBN1 DBNDD1 DBP DCAF12 DCAF13 DCAF16 DCAF17 DCAF4 DCAF5 DCAF6 DCAKD DCBLD2 DCK DCLRE1B
DCP1A DCPH1 DCTD DCUN1D1 DCUN1D2 DCUN1D4 DCXR DCXR-DT DDHD1 DDR1 DDX11L17 DDX17 DDX19A DDX19A-DT DDX23 DDX31 DDX39A DDX41 DDX42 DDX5 DDX50 DDX51 DDX54 DDX55 DDX56
DEAF1 DECR2 DEDD DEF8 DEK DENND2B DENND2C DENND4B DENND4C DENND6A DENND6A-DT DENND6B DENR DEPDC4 DERL2 DESI2 DET1 DFFB DGAT1 DGCR6L DGCR8 DGKD DGKQ DGKZ DGLUCY
DHCR24 DHFR DHFR2 DHH-AS1 DHRS13 DHRS4-AS1 DHRS7 DHTKD1 DHX30 DHX36 DHX40 DHX58 DHX9 DICER1 DICER1-AS1 DIDO1 DIMT1 DIP2A DIP2C DIPK1B DIRC3 DIS3L DIS3L-AS1 DISP2 DLAT
DLEU2 DLG4 DLGAP4 DLGAP4-AS1 DLGAP5 DLK2 DLL1 DMAP1 DMTF1-AS1 DMWD DMXL2 DNA2 DNAAF10 DNAAF19 DNAAF3 DNAAF5 DNAAF8 DNAAF9 DNAI1 DNAJA1 DNAJA2 DNAJA2-DT DNAJB1 DNAJB14 DNAJB2
DNAJB4 DNAJB6 DNAJC1 DNAJC2 DNAJC21 DNAJC25 DNAJC25-GNG10 DNAJC30 DNAJC5 DNAJC7 DNAJC9-AS1 DNASE1 DNER DNLZ DNM1 DNM1L DNM2 DNM3 DNMBP DNMT1 DNMT3A DNPEP DNPEP-AS1 DNPH1 DOC2A
DOCK10 DOCK3 DOCK7 DOCK7-DT DOHH DOK4 DOLPP1 DOP1B DPF3 DPP10 DPP10-AS1 DPP8 DPP9 DPY19L1 DPY19L3 DPY19L3-DT DPY19L4 DPY19L4P2 DR1 DRAM1 DRAP1 DRAXIN DRC10 DRC4 DRG1
DRG2 DSCC1 DSE DSN1 DST DSTYK DTNB DTNBP1 DTWD1 DTX1 DTX3L DTYMK DUS1L DUS2 DUSP14 DUSP16 DUSP2 DUSP22 DUSP28 DVL1 DVL2 DVL3 DYNC1LI2 DYNC1LI2-DT DYNC2H1
DYNC2I1 DYNLL2 DYNLL2-DT DYNLRB1 DYNLT2 DYNLT2B DYRK2 DYSF DZANK1 E2F1 E2F2 E2F4 E2F6 E2F8 E4F1 EBAG9 EBLN3P EBPL ECE1 ECH1 ECHDC2 ECI2 ECI2-DT ECPAS EDARADD
EDC4 EDEM1 EDF1 EEF1A2 EEF1AKMT2 EEF1D EEF2 EEF2KMT EEFSEC EEIG2 EFCAB14 EFHB EFHC1 EFNA3 EFNB2 EFTUD2 EGLN2 EHBP1L1 EHMT1 EID2B EIF1 EIF2AK3-DT EIF2AK4 EIF2B1 EIF2B3
EIF2B5 EIF2D EIF2S1 EIF2S2 EIF3A EIF3B EIF3D EIF4A1 EIF4EBP2 EIF4EBP3 EIF4ENIF1 EIF4G1 EIF4G2 EIF4H EIF5A EIF5B ELAC1 ELAPOR1 ELAVL1 ELAVL3 ELF1 ELF4 ELL2 ELMO1 ELMOD1
ELMOD2 ELOA ELOA-AS1 ELOB ELOC ELOF1 ELOVL1 ELOVL2 ELOVL2-AS1 ELOVL5 ELP5 EMB EMC1-AS1 EMC10 EMC4 EMC7 EMC8 EME2 EML1 EML3 EML5 ENAH ENDOD1 ENDOV ENGASE
ENO1 ENOPH1 ENOSF1 ENPP1 ENPP3 ENSG00000004866 ENSG00000064489 ENSG00000105793 ENSG00000105889 ENSG00000111671 ENSG00000111850 ENSG00000120709 ENSG00000124224 ENSG00000124593 ENSG00000141979 ENSG00000145391 ENSG00000145979 ENSG00000148362 ENSG00000151067 ENSG00000151327 ENSG00000158169 ENSG00000159239 ENSG00000163602 ENSG00000164053 ENSG00000166848
ENSG00000171570 ENSG00000175170 ENSG00000176124 ENSG00000178882 ENSG00000179997 ENSG00000182621 ENSG00000183308 ENSG00000184220 ENSG00000186184 ENSG00000196295 ENSG00000197912 ENSG00000197943 ENSG00000198948 ENSG00000200084 ENSG00000203321 ENSG00000204055 ENSG00000204060 ENSG00000213888 ENSG00000213904 ENSG00000215154 ENSG00000215464 ENSG00000215878 ENSG00000216316 ENSG00000216676 ENSG00000217801
ENSG00000220804 ENSG00000223398 ENSG00000223478 ENSG00000223734 ENSG00000223745 ENSG00000223799 ENSG00000223813 ENSG00000223935 ENSG00000224043 ENSG00000224066 ENSG00000224311 ENSG00000224418 ENSG00000224441 ENSG00000224505 ENSG00000224786 ENSG00000224807 ENSG00000225039 ENSG00000225138 ENSG00000225511 ENSG00000225513 ENSG00000225675 ENSG00000225938 ENSG00000225981 ENSG00000226200 ENSG00000226419
ENSG00000226435 ENSG00000226803 ENSG00000226819 ENSG00000227036 ENSG00000227398 ENSG00000227492 ENSG00000227540 ENSG00000227775 ENSG00000228274 ENSG00000228293 ENSG00000228485 ENSG00000228801 ENSG00000228956 ENSG00000229539 ENSG00000229715 ENSG00000229766 ENSG00000229931 ENSG00000229947 ENSG00000229970 ENSG00000230021 ENSG00000230124 ENSG00000230185 ENSG00000230641 ENSG00000230658 ENSG00000230866
ENSG00000230955 ENSG00000231441 ENSG00000231566 ENSG00000231744 ENSG00000231840 ENSG00000231881 ENSG00000231909 ENSG00000232044 ENSG00000232104 ENSG00000232229 ENSG00000232298 ENSG00000232504 ENSG00000233058 ENSG00000233203 ENSG00000233225 ENSG00000233529 ENSG00000233656 ENSG00000234233 ENSG00000234509 ENSG00000235280 ENSG00000235924 ENSG00000236153 ENSG00000236519 ENSG00000237436 ENSG00000237753
ENSG00000238287 ENSG00000238290 ENSG00000239523 ENSG00000240050 ENSG00000240063 ENSG00000240666 ENSG00000242242 ENSG00000242337 ENSG00000243024 ENSG00000243479 ENSG00000244239 ENSG00000244560 ENSG00000244879 ENSG00000245694 ENSG00000245958 ENSG00000246263 ENSG00000246323 ENSG00000246889 ENSG00000247324 ENSG00000247735 ENSG00000248092 ENSG00000249240 ENSG00000249421 ENSG00000249572 ENSG00000249650
ENSG00000249673 ENSG00000249679 ENSG00000250039 ENSG00000250159 ENSG00000250222 ENSG00000250692 ENSG00000251161 ENSG00000251322 ENSG00000251508 ENSG00000252139 ENSG00000253603 ENSG00000253695 ENSG00000254027 ENSG00000254333 ENSG00000254678 ENSG00000254762 ENSG00000254791 ENSG00000254854 ENSG00000254860 ENSG00000255145 ENSG00000255292 ENSG00000255432 ENSG00000255439 ENSG00000255508 ENSG00000256073
ENSG00000256500 ENSG00000256591 ENSG00000256594 ENSG00000256742 ENSG00000257052 ENSG00000257135 ENSG00000257252 ENSG00000257327 ENSG00000257433 ENSG00000257622 ENSG00000257800 ENSG00000257839 ENSG00000258186 ENSG00000258285 ENSG00000258384 ENSG00000258457 ENSG00000258539 ENSG00000258569 ENSG00000258677 ENSG00000258748 ENSG00000258777 ENSG00000258881 ENSG00000258957 ENSG00000258982 ENSG00000259066
ENSG00000259115 ENSG00000259132 ENSG00000259164 ENSG00000259171 ENSG00000259251 ENSG00000259319 ENSG00000259349 ENSG00000259577 ENSG00000259685 ENSG00000259753 ENSG00000259788 ENSG00000260000 ENSG00000260007 ENSG00000260018 ENSG00000260081 ENSG00000260101 ENSG00000260148 ENSG00000260274 ENSG00000260285 ENSG00000260382 ENSG00000260404 ENSG00000260430 ENSG00000260475 ENSG00000260498 ENSG00000260519
ENSG00000260572 ENSG00000260608 ENSG00000260657 ENSG00000260688 ENSG00000260729 ENSG00000260735 ENSG00000260742 ENSG00000260778 ENSG00000261029 ENSG00000261071 ENSG00000261202 ENSG00000261215 ENSG00000261420 ENSG00000261423 ENSG00000261459 ENSG00000261514 ENSG00000261575 ENSG00000261595 ENSG00000261884 ENSG00000263307 ENSG00000263627 ENSG00000263809 ENSG00000263884 ENSG00000264070 ENSG00000264443
ENSG00000264538 ENSG00000264920 ENSG00000265008 ENSG00000265460 ENSG00000266202 ENSG00000266441 ENSG00000266575 ENSG00000266673 ENSG00000267059 ENSG00000267110 ENSG00000267121 ENSG00000267282 ENSG00000267322 ENSG00000267334 ENSG00000267416 ENSG00000267561 ENSG00000267676 ENSG00000267699 ENSG00000267750 ENSG00000267751 ENSG00000267852 ENSG00000267858 ENSG00000267905 ENSG00000267986 ENSG00000268107
ENSG00000268643 ENSG00000269038 ENSG00000269303 ENSG00000269961 ENSG00000270427 ENSG00000270604 ENSG00000270673 ENSG00000270761 ENSG00000271040 ENSG00000271119 ENSG00000271576 ENSG00000271714 ENSG00000271784 ENSG00000271853 ENSG00000271855 ENSG00000271857 ENSG00000271888 ENSG00000271991 ENSG00000272057 ENSG00000272081 ENSG00000272086 ENSG00000272104 ENSG00000272145 ENSG00000272172 ENSG00000272192
ENSG00000272195 ENSG00000272387 ENSG00000272410 ENSG00000272459 ENSG00000272562 ENSG00000272647 ENSG00000272657 ENSG00000272662 ENSG00000272677 ENSG00000272721 ENSG00000272741 ENSG00000272752 ENSG00000272853 ENSG00000272888 ENSG00000272894 ENSG00000272896 ENSG00000272916 ENSG00000272931 ENSG00000273025 ENSG00000273155 ENSG00000273184 ENSG00000273217 ENSG00000273249 ENSG00000273270 ENSG00000273345
ENSG00000273472 ENSG00000273596 ENSG00000273674 ENSG00000274269 ENSG00000274605 ENSG00000274798 ENSG00000274922 ENSG00000275468 ENSG00000275559 ENSG00000275674 ENSG00000276089 ENSG00000276805 ENSG00000277142 ENSG00000277143 ENSG00000277602 ENSG00000278200 ENSG00000278982 ENSG00000279212 ENSG00000279306 ENSG00000279393 ENSG00000279539 ENSG00000279584 ENSG00000279605 ENSG00000279613 ENSG00000279673
ENSG00000279691 ENSG00000279708 ENSG00000279781 ENSG00000279799 ENSG00000279840 ENSG00000279901 ENSG00000280161 ENSG00000280186 ENSG00000280187 ENSG00000280277 ENSG00000280303 ENSG00000280331 ENSG00000280417 ENSG00000280426 ENSG00000280440 ENSG00000280530 ENSG00000280987 ENSG00000281010 ENSG00000281620 ENSG00000282278 ENSG00000282527 ENSG00000282827 ENSG00000283352 ENSG00000283430 ENSG00000283563
ENSG00000283580 ENSG00000283590 ENSG00000283635 ENTPD1-AS1 ENTPD5 ENTPD6 ENTR1 EP300 EP300-AS1 EP400 EPB41L1 EPB41L2 EPB41L5 EPC1 EPC1-AS1 EPC2 EPG5 EPHA5 EPHA5-AS1 EPHB3 EPHX1 EPHX2 EPS15L1 ERAL1 ERBIN
ERCC5 ERF ERGIC3 ERICH1 ERICH5 ERICH6-AS1 ERMARD ERN1 ERRFI1 ERVK3-1 ESCO1 ESPL1 ESYT1 ESYT2 ETF1 ETFB ETNK2 ETS1 ETS2 ETV3 ETV5 ETV6 EVA1B EVA1C EVI5L
EWSR1 EXD1 EXD2 EXO5 EXOC2 EXOC7 EXOC8 EXOG EXOSC1 EXOSC3 EXOSC5 EXOSC8 EXOSC9 EXT1 EXT2 EXTL2 EXTL3 EZH2 EZR F12 F3 FABP5 FADS2 FAF1 FAF2
FAHD1 FAM107B FAM110A FAM110C FAM117A FAM117B FAM120B FAM124A FAM131B-AS2 FAM131C FAM13A FAM149A FAM168A FAM168B FAM169A FAM171A1 FAM171A2 FAM171B FAM174B FAM174C FAM184A FAM187A FAM193B FAM216A FAM219A
FAM220A FAM222A FAM222B FAM227B FAM228B FAM241B FAM3C FAM50A FAM53B FAM76B FAM78A FAM78B FAM81A FAM89A FAN1 FANCA FANCD2 FANCI FAR1 FARP1 FARP2 FARS2 FASTKD5 FAT1 FBF1
FBH1 FBN1 FBN1-DT FBRS FBRSL1 FBXL12 FBXL14 FBXL16 FBXL19 FBXL19-AS1 FBXL2 FBXL3 FBXL5 FBXO15 FBXO21 FBXO25 FBXO3 FBXO31 FBXO34 FBXO34-AS1 FBXO36 FBXO41 FBXO42 FBXO43 FBXO45
FBXO48 FBXO5 FBXO6 FBXO7 FCHO1 FCHSD2 FCMR FCRLB FDXR FEM1B FGD3 FGD4 FGF11 FGF18 FGF20 FGF9 FGFR1 FGFR1OP2 FGFR3 FGFR4 FGGY FHIP2A FHIP2B FHL1P1 FHOD1
FIG4 FIP1L1 FIRRM FIS1 FITM2 FIZ1 FKBP1A FKBP2 FKBP5 FLII FLJ13224 FLJ38576 FLNB FLT1 FLT3 FLVCR1 FLVCR1-DT FLYWCH1 FMC1 FMC1-LUC7L2 FMN2 FMNL1 FMNL3 FMO5 FMR1-AS1
FNBP1 FNBP4 FNDC1-IT1 FNDC3B FNIP1 FNTA FOXA3 FOXJ1 FOXJ2 FOXK1 FOXK2 FOXM1 FOXN3 FOXN3-AS1 FOXN4 FOXO3 FOXP1 FOXRED1 FRA10AC1 FRAS1 FRAT1 FRAT2 FRG1 FRG1-DT FRG1CP
FRG1HP FRMD3 FRMD6-AS1 FRMPD1 FRS3 FST FUBP1 FUBP3 FUCA1 FUZ FXR2 FYCO1 FYTTD1 FZD3 FZD5 FZD6 FZD7 FZD8 FZR1 G2E3 G3BP1 G3BP2 G6PD GAA GAB2
GABARAP GABARAPL2 GADD45B GADD45G GAK GALK1 GALNT10 GALNT3 GALNT6 GALNT7-DT GALT GAMT GAPDH GAPVD1 GAREM2 GARIN5A GARS1 GAS1 GAS5 GAS7 GASK1A GATA2 GATAD2A GATAD2B GATD1
GATD1-DT GATM GBA1 GCA GCC2 GCC2-AS1 GCH1 GCLC GCLM GCN1 GCNT1 GDAP1 GDF11 GDPD5 GDPGP1 GEMIN4 GEMIN5 GEMIN7 GEN1 GET4 GFER GFM2 GFOD2 GFOD3P GFPT1
GFUS GGA1 GGA2 GGA3 GGACT GGCX GGPS1 GGT7 GHITM GID4 GIGYF2 GIN1 GIPC1 GIPC2 GIT1 GIT2 GJA3 GJC1 GLB1 GLB1L GLCCI1 GLI3 GLMP GLRX3 GLRX5
GLT8D1 GLT8D2 GLTP GLUL GMEB1 GMEB2 GMFG GMPPA GMPPB GNA11 GNA13 GNAI2 GNAL GNAO1 GNAO1-DT GNAZ GNB1 GNB1-DT GNB1L GNB5 GNE GNG4 GNL1 GNL3 GNPDA1
GNPTAB GOLGA1 GOLGA3 GOLGA4 GOLGA7B GOLGA7B-DT GOPC GPAA1 GPAM GPAT3 GPAT4 GPATCH2L GPATCH3 GPATCH8 GPBP1 GPC1 GPCPD1 GPD1L GPHN GPI GPN3 GPR137 GPR137B GPR137C GPR146
GPR160 GPR161 GPR176 GPR176-DT GPS2 GPSM2 GPT2 GPX4 GRAMD1A GRAMD1B GRAMD1C GRB2 GRHL1 GRHL3 GRIN1 GRIN2C GRIN3B GRINA GRK2 GRK3 GRK3-AS1 GRK5 GRK6 GRPEL1 GRSF1
GS1-24F4.2 GSDME GSE1 GSEC GSK3A GSK3B GSK3B-DT GSKIP GSN GSR GSTCD GSTK1 GSTM4 GSTP1 GSTZ1 GTF2A1 GTF2A1-AS1 GTF2B GTF2H1 GTF2H3 GTF2I GTF2IP12 GTF3A GTF3C3 GTF3C5
GTF3C6 GTPBP8 GTSE1 GTSE1-DT GUK1 GUSB GUSBP11 GUSBP2 GVQW3 GXYLT1 GYG1 GZF1 H1-5 H2AC10P H2AC17 H2AC20 H2AC4 H2AC8 H2AZ1 H2AZ2 H2AZ2-DT H2BC17 H2BC21 H2BC26 H2BC4
H2BC8 H3-3A H3-3B H3C12 H4C13 H6PD HABP4 HACD2 HADH HAGH HARBI1 HASPIN HAUS5 HAUS5-DT HAX1 HBP1 HCFC1R1 HCFC2 HCG18 HCG25 HCN1 HCN2 HCN3 HDAC5 HDDC3
HDGF HDGFL2 HDGFL3 HDHD2 HDHD3 HDHD5 HDHD5-AS1 HEATR6 HEBP2 HECTD2 HECTD3 HECTD4 HELZ HEMK1 HENMT1 HERC5 HERPUD1 HEXA HEXA-AS1 HEXB HEXD HEXIM2 HEY1 HEY2 HEY2-AS1
HFM1 HGH1 HGSNAT HHAT HIBADH HID1 HIF1A HIF1AN HILPDA HILPDA-AS1 HINT1 HINT3 HIPK1 HIPK1-AS1 HIPK2 HIRA HIST1H3B HK1 HLA-C HLA-DMA HLCS HLCS-AS1 HLF HM13-AS1 HMGB1
HMGN1 HMGN2 HMGN4 HMOX2 HNRNPA0 HNRNPA2B1 HNRNPAB HNRNPD HNRNPDL HNRNPF HNRNPH3 HNRNPK HNRNPU HOMER1 HOMER3 HOOK2 HOOK3 HOXA7 HP1BP3 HPF1 HPS4 HPS5 HPS6 HRAS HRH3
HS1BP3 HSCB HSD11B1L HSD11B2 HSD17B1-AS1 HSD17B4 HSD17B6 HSDL2 HSF1 HSP90AA1 HSPA14 HSPA4 HSPA4L HSPA9 HSPBP1 HSPD1 HSPE1 HSPE1-MOB4 HSPG2 HSPH1 HTR7 HTRA2 HTT-AS HYAL2 HYMAI
HYOU1 IBA57-DT ICA1 ICA1L ICMT ICMT-DT ID2 ID2-AS1 ID3 IDE IDH1 IDH3B IDI1 IDUA IER2 IFI27L1 IFNAR1 IFNGR2 IFRD1 IFRD2 IFT122 IFT140 IFT20 IFT25 IFT27
IFT81 IFT88 IGF2BP3 IGF2R IGFBP3 IGSF3 IGSF8 IGSF9B IK IKBKG IKZF2 IL15RA IL17D IL17RA IL18R1 IL1RAP IL4I1 IL5 ILDR2 ILF3 ILF3-DT ILK ILRUN ILRUN-AS1 IMMP2L
IMP3 IMP4 IMPA1 IMPA2 IMPDH1 INAFM1 INCENP INF2 ING3 ING5 INHBB INKA2 INO80 INO80B INO80B-WBP1 INO80C INPP4A INPP5A INPP5E INPP5F INSIG1 INSIG1-DT INSR INSYN1 INTS1
INTS10 INTS12 INTS13 INTS14 INTS15 INTS6 INTS6-AS1 IPO11 IPO13 IPO5 IPO8 IPO9 IPO9-AS1 IPPK IQCE IQCH IQCH-AS1 IQCK IRAG1-AS1 IRF1 IRF2BP2 IRF2BPL IRS1 IRX3 ISG20
ISG20L2 ISL2 ISM1 ISM2 ISOC1 ISY1 ISY1-RAB43 ITFG1 ITGA6 ITGA9 ITGA9-AS1 ITGAE ITGAV ITGB3 ITGB4 ITGB7 ITM2C ITPA ITPK1 ITPKA ITPKC ITPRID2 ITPRIP ITPRIPL1 IVD
IWS1 JADE1 JAK2 JAK3 JAKMIP1 JAKMIP1-DT JAM3 JARID2 JARID2-AS1 JDP2 JKAMP JMJD1C JMJD4 JOSD1 JPH1 JPT1 JRKL KANK1 KANSL1 KANSL1-AS1 KANSL2 KARS1 KAT14 KAT6B KAT7
KATNA1 KATNAL2 KBTBD11 KBTBD11-AS1 KBTBD11-OT1 KCNAB2 KCNC1 KCNH1 KCNH2 KCNIP4 KCNJ2 KCNJ4 KCNK3 KCNQ5 KCTD10 KCTD12 KCTD13 KCTD15 KCTD17 KCTD18 KCTD19 KCTD2 KCTD20 KCTD21 KCTD21-AS1
